Organism: Rattus norvegicus
Source: Gene Ontology annotations
Aspect: biological process
Evidence codes: IEA electronic annotation; ISO sequence orthology

Genes annotated directly (3):
- Acly (ATP citrate lyase): involved in, ISO
- Acaca (acetyl-CoA carboxylase alpha): involved in, IEA
- Acacb (acetyl-CoA carboxylase beta): involved in, IEA; ISO

GO term: malonyl-CoA biosynthetic process
The chemical reactions and pathways resulting in the formation of malonyl-CoA, the S-malonyl derivative of coenzyme A.
Identifier: GO:2001295
Synonyms: malonyl-CoA anabolism; malonyl-CoA biosynthesis; malonyl-CoA formation; malonyl-CoA synthesis
Parent terms: is a acyl-CoA biosynthetic process; is a malonyl-CoA metabolic process
